microRNA set: GO0045098 type iii intermediate filament
Species: Rattus norvegicus
Database: miEAA, miRWalk GO mature

microRNAs (15):
rno-let-7b, rno-miR-92a-3p, rno-let-7i-5p, rno-miR-129-5p, rno-miR-382-5p, rno-let-7i, rno-let-7c-5p, rno-miR-338-3p, rno-let-7b-5p, rno-miR-223-3p, rno-let-7d-3p, rno-miR-185-5p, rno-miR-320-3p, rno-miR-138-5p, rno-let-7a-5p
